microRNA set: GO0031573 intra s dna damage checkpoint
Species: Mus musculus
Database: miEAA, miRWalk GO mature

microRNAs (2):
- mmu-miR-17-5p
- mmu-miR-223-3p
